Kinase: MAPK10 (mitogen-activated protein kinase 10)
Organism: Homo sapiens
Source: KEA3, PhosD.All library
Content: substrates predicted by PhosD

Predicted substrates (855):
AAK1 ABI1 ABL1 ABLIM1 ABR ACAD10 ACAD11 ACBD6 ACTN1 ACTN2 ACTN4 ACVR2A ADAP2 AEBP2 AFAP1 AFAP1L2 AGAP1 AIRE AKAP1 AKT1 AKT2 AKT3 ALK ANKRA2 ANKRD28
ANKRD39 ANKRD45 ANKRD50 ANKS1B ANKS4B ANKZF1 AP2A2 APBA1 APBA2 APBA3 APBB1 APBB2 APBB3 APLP1 APLP2 APP APPBP2 ARAP1 ARHGAP24 ARHGAP9 ARHGEF40 ARHGEF5 ARHGEF7 ARMC1 ARMC7
ARMC9 ARMCX3 ASAP1 ASB10 ASB2 ASB4 ASB6 ASMTL ASPH ATF2 ATF3 ATF4 ATF6 ATM ATR AURKA AURKB AXL BACH1 BAG1 BAIAP2 BARD1 BATF BATF3 BAZ1B
BCAR1 BCAR3 BCL11A BCL11B BCL2L11 BCR BIN1 BIRC2 BLK BLNK BMX BRCA1 BTK BUB1B C1orf87 CACNB1 CALU CAMK1 CAMK1D CAMK2B CAMKK1 CAMKK2 CAMKV CAND1 CAPN1
CAPNS2 CAPSL CASZ1 CBL CBLB CCAR1 CCDC33 CD2AP CDC5L CDC6 CDC7 CDK1 CDK16 CDK17 CDK18 CDK2 CDK20 CDK3 CDK4 CDK5 CDK7 CDK9 CDKL2 CDKL3 CDKN2A
CDKN2B CDKN2C CDKN2D CEBPA CEBPB CEBPG CENPB CERK CHD3 CHD4 CHD7 CHEK1 CHEK2 CHKA CHUK CILK1 CIP2A CISH CLIP4 CLK3 COP1 COPB1 CRACR2B CREB1 CREB5
CRIP2 CRK CRKL CSF1R CSK CSNK1A1 CSNK1D CSNK1E CSNK1G1 CSNK1G2 CSNK2A1 CSNK2A2 CSRP1 CTCFL CTNNB1 CTNNBL1 CTNND1 CTTN CUL1 CUL2 CUL3 CUL4A CUL4B CUL5 CYTH1
DAB1 DAB2 DAPK2 DAPK3 DAXX DBNL DCLK1 DCUN1D1 DCUN1D2 DDHD2 DDIT3 DDRGK1 DDX43 DEF6 DEPTOR DIDO1 DLG4 DMAP1 DNAAF4 DNAJC13 DNM2 DNM3 DNMT1 DNMT3B DUSP12
DYRK1A DYRK1B DYRK2 DZIP1L E2F1 E2F6 E2F8 ECT2 EFHD2 EFS EGFR EIF2B5 EIF3A EIF3M EIF5 ELF2 ELF4 ELK1 ELK3 ELOB ENAH EPB41L1 EPB41L2 EPB41L4A EPB41L5
EPHA2 EPHA8 EPHB1 EPHB4 EPRS1 EPS15 EPS8L2 ERBB2 ERG ETS1 ETS2 ETV3 ETV5 EZH2 EZR FEM1C FERMT2 FERMT3 FGFR2 FGR FHL2 FKBP5 FKBPL FLT1 FLT3
FMNL1 FMNL2 FMNL3 FN3KRP FNBP1 FOS FOSL1 FOXD4L6 FOXI1 FOXJ2 FOXO1 FOXP1 FOXS1 FRS2 FUBP1 FUBP3 FYB1 FYCO1 FYN GABPA GAK GATA3 GLS GPANK1 GPRASP3
GRAP2 GRB10 GRB2 GRK2 GRK5 GSK3A GSK3B GTF2E1 GTF2E2 GTF2F2 H1-0 H1-1 H1-5 HCK HDAC6 HERPUD1 HGS HIC1 HIC2 HIPK1 HIPK2 HIPK3 HLCS HMBOX1 HMGB1
HNRNPK HOMER2 HOMER3 HOXB7 HOXC6 HP1BP3 HSF1 HSF2 HSPBP1 IBTK IFIT3 IFRD2 IGF1R IKBKB IKBKE ILK ILRUN ING2 ING3 INPP5D INPPL1 INSR INTS12 IPO4 IPO9
IRAK1 IRF1 IRF2 IRF2BP1 IRF8 IRS1 ISG15 ISL1 ITCH ITGB1BP1 ITK ITSN1 ITSN2 JDP2 JUN JUNB JUND KAT7 KCNIP4 KDM1A KDR KHDRBS1 KHDRBS2 KHDRBS3 KIF1B
KIT KLC1 KLC2 KLC4 KLF12 KLF4 KLF5 KLF6 KLF7 KLF8 KPNA2 KPNA3 KPNA4 L3MBTL4 LARP1B LARP4 LARP6 LARP7 LASP1 LATS1 LCK LCP2 LDLRAP1 LIMA1 LIMCH1
LIMD1 LIMK1 LIMS1 LIMS2 LIPT1 LMCD1 LMO4 LMX1B LPXN LRRK1 LRRK2 LRSAM1 LTK LYN MACF1 MAK MAP2K3 MAP2K4 MAP3K1 MAP3K11 MAP3K12 MAP3K13 MAP3K14 MAP3K2 MAP3K20
MAP3K3 MAP3K4 MAP3K5 MAP3K7 MAPK1 MAPK10 MAPK11 MAPK13 MAPK14 MAPK3 MAPK7 MAPK8 MAPK8IP1 MAPK8IP2 MAPK9 MAPKAPK3 MAPKAPK5 MARCHF3 MAST1 MAST2 MATR3 MCF2 MCFD2 MCTP2 MDM4
MEF2A MEF2D MEIS1 MEIS2 MELK MEOX1 MET METAP2 MEX3D MICU1 MIER1 MKNK1 MKRN3 MLLT6 MNAT1 MND1 MOS MPP1 MPP3 MSN MST1R MTA1 MTA2 MTOR MYBBP1A
MYBL2 MYL1 MYL10 MYL5 MYO1E NAA25 NAPA NAPG NCF4 NCK1 NCK2 NCOR1 NEBL NECAB1 NECAB3 NEDD8 NEDD9 NEK11 NF1 NFE2L2 NFKB1 NFKB2 NFKBIB NHLRC1 NIM1K
NOC2L NOS1AP NOTCH1 NOTCH3 NOVA1 NOX5 NSD2 NSD3 NTRK1 NTRK2 NTRK3 NUAK1 NUAK2 NUMB NUMBL NUP50 NXF2 ORC1 OSBPL11 OSBPL5 OSTF1 OTX2 OXSR1 PA2G4 PACSIN3
PAK1 PAK2 PAK4 PAK6 PAX3 PAX5 PBRM1 PCBP1 PCBP2 PDCD4 PDGFRA PDGFRB PDPK1 PDS5B PEX2 PHF14 PHF20L1 PHF8 PHKG2 PHLDA1 PHLDA3 PIAS3 PIAS4 PIK3CA PIK3CB
PIK3R1 PIK3R2 PIKFYVE PIM1 PKMYT1 PKNOX1 PLA2G4D PLAGL1 PLCB1 PLCD1 PLCD4 PLCG1 PLD2 PLEKHF2 PLEKHG2 PLEKHJ1 PLEKHO2 PLK1 PLS3 PML POGK POGZ POU1F1 POU2F1 POU5F1
PPFIBP2 PPID PPIL2 PPP2R1A PPP2R5C PPP2R5E PPP5C PRAM1 PRICKLE2 PRKAA1 PRKACA PRKCA PRKCB PRKCD PRKCE PRKCG PRKCI PRKCQ PRKCZ PRKDC PRKN PRMT2 PRMT3 PSMD1 PSMD11
PSMD2 PSMD5 PTK2 PTK2B PTK6 PTPN11 PTPN6 PXN QKI RAD23A RAD23B RAF1 RALGPS1 RASA1 RASA3 RASGRP2 RASGRP3 RASSF1 RBBP6 RBCK1 RBM10 RBX1 RCHY1 RCOR3 RDX
RET RFWD3 RGS3 RIMS4 RING1 RIOK1 RIOK2 RIOK3 RIPK1 RIPK3 RMND5A RNF11 RNF115 RNF138 RNF168 RNF183 RNF185 RNF2 RNF20 RNF32 RNF34 RNF41 RNF8 ROR1 RPA2
RPA4 RPAP3 RPH3AL RPS27A RPS6KA5 RPS6KA6 RPS6KB1 RPS6KC1 RTKN RUSC1 S100A10 S100A11 S100A16 S100A2 S100A6 S100A8 S100P SAMHD1 SARS1 SASH3 SCEL SCYL1 SDF4 SERAC1 SF1
SF3A2 SF3A3 SGK1 SGK2 SGK3 SGTA SH2B2 SH2D1B SH3BP2 SH3GL2 SH3GL3 SH3GLB1 SH3KBP1 SH3RF2 SHC1 SHC3 SIK2 SIX3 SKAP1 SKAP2 SLA SLA2 SLC25A12 SLC25A13 SMARCAD1
SMARCD1 SMARCD2 SMURF1 SMURF2 SNAI2 SNCAIP SNX18 SNX21 SORBS1 SORBS2 SORBS3 SOS1 SP1 SP140L SP2 SPAG6 SPATS2 SPEG SPI1 SPINT2 SPTA1 SPTAN1 SPTBN1 SQSTM1 SRC
SRPK1 SRPK2 SSB STAC STAP2 STAT1 STAT3 STAT5A STAT5B STAT6 STIP1 STK11 STK17B STK25 STK26 STK33 STK40 STUB1 SUMO1 SUMO2 SUMO3 SUMO4 SUZ12 SYK SYT17
SYT6 SYVN1 TAB2 TAF7L TBC1D9B TBCD TBCK TBK1 TBP TDP2 TEK TERF1 TERF2IP TES TEX2 TFPI TGFBR1 TGFBR2 TGIF1 TIAM1 TIGD1 TMUB1 TNIK TNS4 TOLLIP
TOPORS TP53BP2 TP63 TP73 TPPP TRAF2 TRAF3 TRAF4 TRAF6 TRAIP TRIB2 TRIB3 TRIM2 TRIM21 TRIM27 TRIM37 TRIM39 TRIM40 TRIM41 TRIM46 TRIM47 TRIM5 TRIM55 TRIM63 TRIM69
TRIM8 TRIML1 TRIP6 TRMT1L TRPV1 TSSK2 TSSK6 TTC3 TTK TYK2 UBAC1 UBASH3A UBASH3B UBB UBD UBL4A UBQLN1 UBQLN2 UBXN7 ULK4 USP39 USP49 USP5 VAC14 VASP
VAV1 VAV2 VAV3 VPS41 VRK1 VRK2 WAS WASL WNK1 WWP2 XIAP XPO1 YES1 YY1 ZAP70 ZDHHC17 ZEB2 ZFC3H1 ZFPM2 ZFR ZFYVE1 ZFYVE16 ZFYVE27 ZHX1 ZHX2
ZHX3 ZKSCAN1 ZMAT2 ZMAT3 ZMAT4 ZMYND11 ZNF2 ZNF22 ZNF23 ZNF322 ZNF33B ZNF343 ZNF35 ZNF365 ZNF384 ZNF385A ZNF410 ZNF483 ZNF574 ZNF581 ZNF622 ZNF684 ZNF706 ZNF740 ZNF827
ZNF839 ZSCAN16 ZSCAN18 ZSCAN5A ZYX
